Organism: Homo sapiens
Source: Enrichr library Rummagene transcription factors
Set type: gene sets mined from supplementary tables of open-access papers
Resource: https://rummagene.com/

Genes (10):
- NOLC1 (nucleolar and coiled-body phosphoprotein 1)
- PIR (pirin)
- LAMA4 (laminin subunit alpha 4)
- DPP4 (dipeptidyl peptidase 4)
- COL4A1 (collagen type IV alpha 1 chain)
- CDK14 (cyclin dependent kinase 14)
- OGFR (opioid growth factor receptor)
- LRRN2 (leucine rich repeat neuronal 2)
- TPM4 (tropomyosin 4)
- GANAB (glucosidase II alpha subunit)

Gene set: PMC7585942-mmc5.xlsx-RBM10 KD upregulated-Supplementary Table S5 RBM10-mediated Gene Expression Changes In BEAS-2B And PC9 Cells Cutoff P 0 05 log2FoldChange 1 KD Knockdown OE Overexpression AR
Study: PMC7585942
